phenylalanine-tRNA ligase activity (GO:0004826)
Homo sapiens, miEAA, GO Annotations indirect mature

microRNAs (102):
- hsa-let-7a-5p
- hsa-let-7b-5p
- hsa-miR-100-5p
- hsa-miR-122b-5p
- hsa-miR-1237-5p
- hsa-miR-1270
- hsa-miR-1273h-5p
- hsa-miR-1302
- hsa-miR-1470
- hsa-miR-149-3p
- hsa-miR-185-3p
- hsa-miR-193b-3p
- hsa-miR-221-3p
- hsa-miR-27a-3p
- hsa-miR-27b-3p
- hsa-miR-30b-3p
- hsa-miR-30c-1-3p
- hsa-miR-30c-2-3p
- hsa-miR-3122
- hsa-miR-3125
- hsa-miR-3153
- hsa-miR-3165
- hsa-miR-3197
- hsa-miR-324-5p
- hsa-miR-338-3p
- hsa-miR-363-5p
- hsa-miR-3667-3p
- hsa-miR-3681-5p
- hsa-miR-3689a-3p
- hsa-miR-3689b-3p
- hsa-miR-3689c
- hsa-miR-383-3p
- hsa-miR-3913-5p
- hsa-miR-3916
- hsa-miR-3929
- hsa-miR-4287
- hsa-miR-4298
- hsa-miR-4438
- hsa-miR-4447
- hsa-miR-4472
- hsa-miR-4476
- hsa-miR-4478
- hsa-miR-4488
- hsa-miR-4492
- hsa-miR-4498
- hsa-miR-450a-1-3p
- hsa-miR-4530
- hsa-miR-4649-3p
- hsa-miR-4667-3p
- hsa-miR-4668-5p
- hsa-miR-4683
- hsa-miR-4685-3p
- hsa-miR-4691-5p
- hsa-miR-4697-5p
- hsa-miR-4727-3p
- hsa-miR-4728-5p
- hsa-miR-4735-5p
- hsa-miR-4768-3p
- hsa-miR-4775
- hsa-miR-484
- hsa-miR-485-5p
- hsa-miR-5001-5p
- hsa-miR-503-5p
- hsa-miR-5088-3p
- hsa-miR-5193
- hsa-miR-552-3p
- hsa-miR-583
- hsa-miR-590-3p
- hsa-miR-6083
- hsa-miR-620
- hsa-miR-6513-5p
- hsa-miR-660-3p
- hsa-miR-665
- hsa-miR-6733-5p
- hsa-miR-6739-5p
- hsa-miR-6745
- hsa-miR-6749-3p
- hsa-miR-6756-3p
- hsa-miR-6765-5p
- hsa-miR-6768-5p
- hsa-miR-6779-5p
- hsa-miR-6780a-5p
- hsa-miR-6785-5p
- hsa-miR-6788-5p
- hsa-miR-6792-3p
- hsa-miR-6799-5p
- hsa-miR-6840-3p
- hsa-miR-6846-5p
- hsa-miR-6848-5p
- hsa-miR-6849-5p
- hsa-miR-6859-5p
- hsa-miR-6876-5p
- hsa-miR-6883-5p
- hsa-miR-6884-5p
- hsa-miR-7106-5p
- hsa-miR-7160-5p
- hsa-miR-744-5p
- hsa-miR-762
- hsa-miR-766-3p
- hsa-miR-7977
- hsa-miR-887-5p
- hsa-miR-92a-2-5p
